microRNA set: Hesperidin
Species: Mus musculus
Database: miEAA, SM2miR mature

microRNAs (27):
- mmu-miR-298-5p
- mmu-miR-494-3p
- mmu-miR-133b-3p
- mmu-miR-487b-3p
- mmu-miR-1a-3p
- mmu-miR-374b-3p
- mmu-miR-188-5p
- mmu-miR-370-3p
- mmu-miR-350-3p
- mmu-miR-29b-1-5p
- mmu-miR-466g
- mmu-miR-466f-3p
- mmu-miR-324-5p
- mmu-miR-450b-3p
- mmu-miR-135a-1-3p
- mmu-let-7f-5p
- mmu-miR-878-3p
- mmu-miR-1224-5p
- mmu-miR-128-3p
- mmu-miR-26b-3p
- mmu-miR-24-1-5p
- mmu-miR-291b-5p
- mmu-miR-486a-5p
- mmu-miR-294-3p
- mmu-miR-181a-1-3p
- mmu-miR-467b-3p
- mmu-miR-671-5p
